# MP_ABNORMAL_KIDNEY_THROMBOSIS

Organism: Mus musculus
Source: MSigDB 2026.2.Mm, Mammalian Phenotype Ontology

any anomaly in the formation or presence of one or more thrombi within the blood vessel network of the organ of secretion

Members (8):
- Golm1 (golgi membrane protein 1)
- Prdx6 (peroxiredoxin 6)
- Plg (plasminogen)
- Cfh (complement component factor h)
- Pdgfrb (platelet derived growth factor receptor, beta polypeptide)
- Apoe (apolipoprotein E)
- Tusc2 (tumor suppressor 2, mitochondrial calcium regulator)
- Nos3 (nitric oxide synthase 3, endothelial cell)

Exact source: MP:0011507
